diamine oxidase activity
Gallus gallus, Gene Ontology annotations

Catalysis of the reaction: a diamine + H2O + O2 = a monoamine + NH4+ + H2O2.

Identifier: GO:0052597
Synonyms: diamine:oxygen oxidoreductase (deaminating) activity
Parent terms: is a oxidoreductase activity, acting on the CH-NH2 group of donors, oxygen as acceptor
Child terms with annotated genes: putrescine oxidase activity (1); histamine oxidase activity (1)
Aspect: molecular function
Evidence codes: IBA biological aspect of ancestor; IEA electronic annotation

Genes annotated directly (1):
- AOC1 (amine oxidase, copper containing 1): enables, IBA; IEA
